Set: beta-Thalassemia
Species: Homo sapiens
Database: Harmonizome dataset HuGE Navigator Gene-Phenotype Associations
Description: A thalassemia characterized by the reduced or absent synthesis of the beta globin chains of hemoglobin. (Human Disease Ontology, DOID_12241)
Set type: phenotype
Association: gene-phenotype associations by automated GWAS curation
Measurement: genetic association by text-mining

Genes (60):
- ACE (angiotensin I converting enzyme)
- AHSP (alpha hemoglobin stabilizing protein)
- APOB (apolipoprotein B)
- APOE (apolipoprotein E)
- BCL11A (BCL11 transcription factor A)
- COL1A1 (collagen type I alpha 1 chain)
- CSNK2A1 (casein kinase 2 alpha 1)
- CYP2C9 (cytochrome P450 family 2 subfamily C member 9)
- ESR1 (estrogen receptor 1)
- F13A1 (coagulation factor XIII A chain)
- F2 (coagulation factor II, thrombin)
- F5 (coagulation factor V)
- FCGR2A (Fc gamma receptor IIa)
- FCGR3B (Fc gamma receptor IIIb)
- FGB (fibrinogen beta chain)
- G6PD (glucose-6-phosphate dehydrogenase)
- GSTM1 (glutathione S-transferase mu 1)
- GSTT1 (glutathione S-transferase theta 1)
- HAMP (hepcidin antimicrobial peptide)
- HBA1 (hemoglobin subunit alpha 1)
- HBA2 (hemoglobin subunit alpha 2)
- HBB (hemoglobin subunit beta)
- HBBP1 (hemoglobin subunit beta pseudogene 1)
- HBE1 (hemoglobin subunit epsilon 1)
- HBG1 (hemoglobin subunit gamma 1)
- HBG2 (hemoglobin subunit gamma 2)
- HBS1L (HBS1 like translational GTPase)
- HFE (homeostatic iron regulator)
- HLA-C (major histocompatibility complex, class I, C)
- HLA-DQB1 (major histocompatibility complex, class II, DQ beta 1)
- HLA-G (major histocompatibility complex, class I, G)
- IFNG (interferon gamma)
- IFNL3 (interferon lambda 3)
- IL10 (interleukin 10)
- IL1B (interleukin 1 beta)
- IL1RN (interleukin 1 receptor antagonist)
- IL6 (interleukin 6)
- ITGB3 (integrin subunit beta 3)
- JAK2 (Janus kinase 2)
- KLF1 (KLF transcription factor 1)
- KLF10 (KLF transcription factor 10)
- MAP3K5 (mitogen-activated protein kinase kinase kinase 5)
- MTHFR (methylenetetrahydrofolate reductase)
- MYB (MYB proto-oncogene, transcription factor)
- NOS1 (nitric oxide synthase 1)
- NOS2 (nitric oxide synthase 2)
- NOS3 (nitric oxide synthase 3)
- OR51B5 (olfactory receptor family 51 subfamily B member 5)
- OR51B6 (olfactory receptor family 51 subfamily B member 6)
- PDE7B (phosphodiesterase 7B)
- PON1 (paraoxonase 1)
- PPARG (peroxisome proliferator activated receptor gamma)
- PROCR (protein C receptor)
- SERPINE1 (serpin family E member 1)
- TGFB1 (transforming growth factor beta 1)
- TNF (tumor necrosis factor)
- UGT1A1 (UDP glucuronosyltransferase family 1 member A1)
- UGT1A6 (UDP glucuronosyltransferase family 1 member A6)
- VDR (vitamin D receptor)
- ZHX2 (zinc fingers and homeoboxes 2)
